Organism: Homo sapiens
Source: GenCC gene-disease validity submissions

Genes (1):
- SLC12A5 (solute carrier family 12 member 5): strong (autosomal recessive, G2P) PMID:26333769 PMID:27436767

Disease: epilepsy of infancy with migrating focal seizures
Identifier: MONDO:0100025
